# malate-CoA ligase activity

Organism: Rattus norvegicus
Source: Gene Ontology annotations
Aspect: molecular function
Evidence codes: IEA electronic annotation; ISO sequence orthology

Catalysis of the reaction: ATP + malate + CoA = ADP + phosphate + malyl-CoA.

Genes annotated directly (2):
- Sucla2 (succinate-CoA ligase ADP-forming subunit beta): enables, ISO
- Suclg1 (succinate-CoA ligase GDP/ADP-forming subunit alpha): enables, IEA; ISO

Identifier: GO:0050074
Parent terms: is a CoA-ligase activity
